cysteinyl-tRNA aminoacylation
Arabidopsis thaliana, Gene Ontology annotations

The process of coupling L-cysteine to cysteinyl-tRNA, catalyzed by cysteinyl-tRNA synthetase. A cysteinyl-tRNA synthetase is a class-I synthetase. The activated amino acid is transferred to the 2'-OH group of a cysteine-accepting tRNA. The 2'-O-aminoacyl-tRNA will ultimately migrate to the 3' position via transesterification.

Identifier: GO:0006423
Parent terms: is a tRNA aminoacylation for protein translation
Aspect: biological process
Evidence codes: IBA biological aspect of ancestor; IEA electronic annotation

Genes annotated directly (3):
- AT3G56300 (Cysteinyl-tRNA synthetase, class Ia family protein): involved in, IEA; IBA
- SYCO ARATH (Cysteinyl-tRNA synthetase, class Ia family protein): involved in, IEA; IBA
- AT5G38830 (Cysteinyl-tRNA synthetase, class Ia family protein): involved in, IEA; IBA
